# autosomal dominant tubulointerstitial kidney disease 5

Organism: Drosophila melanogaster
Source: Alliance of Genome Resources disease annotations
Evidence codes: IEA electronic annotation

An autosomal dominant tubulointerstitial kidney disease characterized by the onset of progressive chronic renal disease in the first decades of life that has material basis in heterozygous mutation in the SEC61A1 gene on chromosome 3q21.

Associated genes (1):
- Sec61alpha (Sec61 alpha subunit): implicated via orthology, IEA based on SEC61A1 (Hsa)

Identifier: DOID:0061120
Synonyms: ADTKD5; familial juvenile hyperuricemic nephropathy 4; HNFJ4; HYPERURICEMIC NEPHROPATHY, FAMILIAL JUVENILE TYPE 4
Parent terms: is a autosomal dominant tubulointerstitial kidney disease
